VCP (valosin containing protein)
Homo sapiens, TransmiR v3, ChIP-seq

Level 1: binding at a predicted promoter (165):
hsa-mir-9903 hsa-mir-5194 hsa-mir-4729 hsa-mir-1206 hsa-mir-4763 hsa-mir-4674 hsa-mir-99a hsa-mir-6811 hsa-mir-24-1 hsa-mir-12135 hsa-mir-3648-1 hsa-mir-6511a-2 hsa-let-7c hsa-mir-1537 hsa-mir-12115 hsa-mir-3180-4 hsa-mir-181d hsa-mir-16-1 hsa-mir-107 hsa-mir-6129 hsa-mir-3913-2 hsa-mir-5589 hsa-mir-10396a hsa-mir-146b hsa-mir-6081
hsa-mir-1199 hsa-mir-1205 hsa-mir-1249 hsa-mir-4802 hsa-mir-626 hsa-mir-12127 hsa-mir-6886 hsa-mir-4728 hsa-mir-1231 hsa-mir-6089-1 hsa-mir-5690 hsa-mir-4706 hsa-mir-1843 hsa-mir-10523 hsa-mir-5693 hsa-mir-3166 hsa-mir-342 hsa-mir-5787 hsa-mir-3157 hsa-mir-6737 hsa-mir-3065 hsa-mir-4746 hsa-mir-4754 hsa-mir-5004 hsa-mir-568
hsa-mir-6721 hsa-mir-3913-1 hsa-mir-10401 hsa-mir-12128 hsa-mir-3178 hsa-mir-4716 hsa-mir-3678 hsa-mir-3908 hsa-mir-3180-2 hsa-mir-3180-3 hsa-mir-4451 hsa-mir-671 hsa-mir-15a hsa-mir-4530 hsa-mir-6787 hsa-mir-3180-1 hsa-mir-1296 hsa-mir-3648-2 hsa-mir-3613 hsa-mir-551a hsa-mir-1184-1 hsa-mir-4804 hsa-mir-3128 hsa-mir-23b hsa-mir-6738
hsa-mir-6724-3 hsa-mir-4522 hsa-mir-6842 hsa-mir-6513 hsa-mir-1234 hsa-mir-4310 hsa-mir-11401 hsa-mir-6753 hsa-mir-4731 hsa-mir-6770-2 hsa-let-7b hsa-mir-4734 hsa-mir-5696 hsa-mir-5191 hsa-mir-12136 hsa-mir-4669 hsa-mir-6849 hsa-mir-12126 hsa-mir-6724-1 hsa-mir-10399 hsa-mir-330 hsa-mir-3928 hsa-mir-3180-5 hsa-mir-7844 hsa-mir-10398
hsa-mir-125b-2 hsa-mir-939 hsa-mir-649 hsa-mir-6757 hsa-mir-1225 hsa-mir-26a-1 hsa-let-7a-3 hsa-mir-6782 hsa-mir-661 hsa-mir-9986 hsa-mir-12119 hsa-mir-7112 hsa-mir-10393 hsa-mir-12114 hsa-mir-6772 hsa-mir-4515 hsa-mir-3140 hsa-mir-1538 hsa-mir-3183 hsa-mir-5584 hsa-mir-1972-1 hsa-mir-10394 hsa-mir-6724-2 hsa-mir-6754 hsa-mir-6796
hsa-mir-3155a hsa-mir-5093 hsa-mir-6730 hsa-mir-6777 hsa-mir-3193 hsa-mir-4751 hsa-mir-3649 hsa-mir-3675 hsa-mir-9898 hsa-mir-8070 hsa-mir-3188 hsa-mir-4638 hsa-mir-4796 hsa-mir-4486 hsa-mir-4768 hsa-mir-3190 hsa-mir-1286 hsa-mir-6859-2 hsa-mir-6090 hsa-mir-5003 hsa-mir-181c hsa-mir-4710 hsa-mir-10392 hsa-mir-4516 hsa-mir-6773
hsa-mir-639 hsa-mir-548z hsa-mir-3919 hsa-mir-4667 hsa-mir-27b hsa-mir-33b hsa-mir-7155 hsa-mir-1207 hsa-mir-4660 hsa-mir-7845 hsa-mir-7850 hsa-mir-4672 hsa-mir-659 hsa-mir-8085 hsa-mir-12122

Level 2: binding at a promoter supported by high-throughput data (404):
hsa-let-7a-1, hsa-let-7d, hsa-let-7f-1, hsa-let-7i, hsa-mir-101-1, hsa-mir-101-2, hsa-mir-103a-1, hsa-mir-106b, hsa-mir-1180, hsa-mir-1183, hsa-mir-1204, hsa-mir-1227, hsa-mir-1236, hsa-mir-1237, hsa-mir-1243, hsa-mir-1244-1, hsa-mir-1254-1, hsa-mir-1255b-2, hsa-mir-1256, hsa-mir-1268b, hsa-mir-1273d, hsa-mir-1273f, hsa-mir-1273g, hsa-mir-1278, hsa-mir-1281,
hsa-mir-1287, hsa-mir-1289-1, hsa-mir-1290, hsa-mir-1292, hsa-mir-1294, hsa-mir-1302-4, hsa-mir-1303, hsa-mir-1306, hsa-mir-1307, hsa-mir-1322, hsa-mir-1343, hsa-mir-138-1, hsa-mir-140, hsa-mir-1469, hsa-mir-148a, hsa-mir-149, hsa-mir-151a, hsa-mir-182, hsa-mir-1825, hsa-mir-183, hsa-mir-185, hsa-mir-188, hsa-mir-1908, hsa-mir-1909, hsa-mir-1913,
hsa-mir-1914, hsa-mir-193a, hsa-mir-193b, hsa-mir-21, hsa-mir-210, hsa-mir-221, hsa-mir-222, hsa-mir-2276, hsa-mir-2277, hsa-mir-2278, hsa-mir-2355, hsa-mir-2467, hsa-mir-25, hsa-mir-26b, hsa-mir-28, hsa-mir-2909, hsa-mir-301a, hsa-mir-3064, hsa-mir-30b, hsa-mir-30c-1, hsa-mir-30d, hsa-mir-30e, hsa-mir-3115, hsa-mir-3127, hsa-mir-3130-2,
hsa-mir-3132, hsa-mir-3133, hsa-mir-3138, hsa-mir-3146, hsa-mir-3150a, hsa-mir-3153, hsa-mir-3161, hsa-mir-3162, hsa-mir-3163, hsa-mir-3165, hsa-mir-3179-1, hsa-mir-3179-4, hsa-mir-3181, hsa-mir-3189, hsa-mir-3196, hsa-mir-3202-1, hsa-mir-320a, hsa-mir-324, hsa-mir-339, hsa-mir-33a, hsa-mir-340, hsa-mir-345, hsa-mir-3605, hsa-mir-3611, hsa-mir-3614,
hsa-mir-3615, hsa-mir-3618, hsa-mir-3619, hsa-mir-362, hsa-mir-3651, hsa-mir-3653, hsa-mir-3654, hsa-mir-3655, hsa-mir-365a, hsa-mir-365b, hsa-mir-3666, hsa-mir-3671, hsa-mir-3679, hsa-mir-3680-1, hsa-mir-3680-2, hsa-mir-3684, hsa-mir-3691, hsa-mir-3692, hsa-mir-378d-2, hsa-mir-3909, hsa-mir-3912, hsa-mir-3922, hsa-mir-3926-1, hsa-mir-3939, hsa-mir-3940,
hsa-mir-3944, hsa-mir-3973, hsa-mir-424, hsa-mir-4257, hsa-mir-4263, hsa-mir-4285, hsa-mir-4296, hsa-mir-4306, hsa-mir-4315-1, hsa-mir-4315-2, hsa-mir-4440, hsa-mir-4441, hsa-mir-4444-1, hsa-mir-4448, hsa-mir-4449, hsa-mir-4458, hsa-mir-4467, hsa-mir-4469, hsa-mir-4470, hsa-mir-4482, hsa-mir-4485, hsa-mir-4489, hsa-mir-4498, hsa-mir-4500, hsa-mir-4506,
hsa-mir-450a-1, hsa-mir-450a-2, hsa-mir-450b, hsa-mir-4511, hsa-mir-4517, hsa-mir-4519, hsa-mir-4523, hsa-mir-4525, hsa-mir-454, hsa-mir-4633, hsa-mir-4635, hsa-mir-4641, hsa-mir-4644, hsa-mir-4646, hsa-mir-4647, hsa-mir-4648, hsa-mir-4651, hsa-mir-4654, hsa-mir-4657, hsa-mir-4668, hsa-mir-4673, hsa-mir-4680, hsa-mir-4681, hsa-mir-4684, hsa-mir-4685,
hsa-mir-4687, hsa-mir-4688, hsa-mir-4690, hsa-mir-4695, hsa-mir-4709, hsa-mir-4714, hsa-mir-4721, hsa-mir-4722, hsa-mir-4723, hsa-mir-4724, hsa-mir-4725, hsa-mir-4726, hsa-mir-4730, hsa-mir-4738, hsa-mir-4744, hsa-mir-4745, hsa-mir-4748, hsa-mir-4749, hsa-mir-4750, hsa-mir-4755, hsa-mir-4764, hsa-mir-4771-2, hsa-mir-4774, hsa-mir-4775, hsa-mir-4779,
hsa-mir-4781, hsa-mir-4782, hsa-mir-4784, hsa-mir-4800, hsa-mir-484, hsa-mir-4999, hsa-mir-499a, hsa-mir-5001, hsa-mir-5009, hsa-mir-500a, hsa-mir-500b, hsa-mir-501, hsa-mir-5010, hsa-mir-502, hsa-mir-503, hsa-mir-5047, hsa-mir-505, hsa-mir-5088, hsa-mir-5089, hsa-mir-5090, hsa-mir-5094, hsa-mir-5095, hsa-mir-5096, hsa-mir-5187, hsa-mir-5189,
hsa-mir-532, hsa-mir-542, hsa-mir-544b, hsa-mir-548a-3, hsa-mir-548al, hsa-mir-548ar, hsa-mir-548at, hsa-mir-548aw, hsa-mir-548bb, hsa-mir-548c, hsa-mir-548e, hsa-mir-548j, hsa-mir-548k, hsa-mir-548n, hsa-mir-548o-2, hsa-mir-548s, hsa-mir-550a-1, hsa-mir-550a-2, hsa-mir-555, hsa-mir-556, hsa-mir-558, hsa-mir-5585, hsa-mir-567, hsa-mir-5687, hsa-mir-5699,
hsa-mir-5706, hsa-mir-574, hsa-mir-590, hsa-mir-591, hsa-mir-593, hsa-mir-600, hsa-mir-601, hsa-mir-607, hsa-mir-6073, hsa-mir-612, hsa-mir-6124, hsa-mir-6125, hsa-mir-613, hsa-mir-614, hsa-mir-616, hsa-mir-619, hsa-mir-620, hsa-mir-625, hsa-mir-628, hsa-mir-630, hsa-mir-634, hsa-mir-635, hsa-mir-636, hsa-mir-637, hsa-mir-638,
hsa-mir-640, hsa-mir-641, hsa-mir-647, hsa-mir-648, hsa-mir-6504, hsa-mir-6506, hsa-mir-6508, hsa-mir-6509, hsa-mir-6511a-1, hsa-mir-6511b-1, hsa-mir-6511b-2, hsa-mir-6514, hsa-mir-6515, hsa-mir-6516, hsa-mir-658, hsa-mir-660, hsa-mir-664b, hsa-mir-6719, hsa-mir-6726, hsa-mir-6729, hsa-mir-6734, hsa-mir-6739, hsa-mir-6741, hsa-mir-6742, hsa-mir-6746,
hsa-mir-6747, hsa-mir-6749, hsa-mir-6750, hsa-mir-6751, hsa-mir-6752, hsa-mir-6755, hsa-mir-6758, hsa-mir-6759, hsa-mir-6762, hsa-mir-6763, hsa-mir-6764, hsa-mir-6766, hsa-mir-6769a, hsa-mir-6770-1, hsa-mir-6770-3, hsa-mir-6776, hsa-mir-6778, hsa-mir-6779, hsa-mir-6780a, hsa-mir-6783, hsa-mir-6786, hsa-mir-6789, hsa-mir-6791, hsa-mir-6793, hsa-mir-6797,
hsa-mir-6798, hsa-mir-6799, hsa-mir-6801, hsa-mir-6802, hsa-mir-6803, hsa-mir-6804, hsa-mir-6806, hsa-mir-6807, hsa-mir-6810, hsa-mir-6816, hsa-mir-6818, hsa-mir-6819, hsa-mir-6821, hsa-mir-6822, hsa-mir-6824, hsa-mir-6825, hsa-mir-6827, hsa-mir-6831, hsa-mir-6832, hsa-mir-6833, hsa-mir-6836, hsa-mir-6838, hsa-mir-6840, hsa-mir-6844, hsa-mir-6845,
hsa-mir-6846, hsa-mir-6847, hsa-mir-6848, hsa-mir-6851, hsa-mir-6852, hsa-mir-6853, hsa-mir-6854, hsa-mir-6856, hsa-mir-6857, hsa-mir-6858, hsa-mir-6862-1, hsa-mir-6862-2, hsa-mir-6866, hsa-mir-6867, hsa-mir-6875, hsa-mir-6879, hsa-mir-6881, hsa-mir-6882, hsa-mir-6888, hsa-mir-6889, hsa-mir-6893, hsa-mir-7106, hsa-mir-7107, hsa-mir-7108, hsa-mir-7109,
hsa-mir-7114, hsa-mir-7150, hsa-mir-7161, hsa-mir-762, hsa-mir-765, hsa-mir-769, hsa-mir-7705, hsa-mir-7706, hsa-mir-7851, hsa-mir-7854, hsa-mir-7974, hsa-mir-7976, hsa-mir-8072, hsa-mir-8077, hsa-mir-8082, hsa-mir-8086, hsa-mir-877, hsa-mir-922, hsa-mir-93, hsa-mir-933, hsa-mir-937, hsa-mir-941-1, hsa-mir-941-2, hsa-mir-941-3, hsa-mir-941-4,
hsa-mir-941-5, hsa-mir-943, hsa-mir-95, hsa-mir-96
